neurodevelopmental disorder with poor growth and behavioral abnormalities
Rattus norvegicus, Rat Genome Database disease ontology annotations

An autosomal recessive intellectual developmental disorder that is characterized by global developmental delay, moderately to severely impaired intellectual development, often with absent speech, and behavioral abnormalities, including hyperactivity, short attention span, and ADHD and that has material basis in homozygous or compound heterozygous mutation in the ATP9A gene on chromosome 20q13.

Identifier: DOID:0081444
Synonyms: NEDGBA
Parent terms: is a autosomal recessive intellectual developmental disorder; is a Growth Disorders
Evidence codes: ISO sequence orthology; ISS sequence or structural similarity

Genes annotated directly (1):
- Atp9a (ATPase phospholipid transporting 9A): ISO from OMIM; ISO from ClinVar PMID:25741868; ISS from MouseDO
